Organism: Homo sapiens
Source: miEAA, miRPathDB KEGG mature

microRNAs (10):
- hsa-miR-1231
- hsa-miR-145-3p
- hsa-miR-193b-3p
- hsa-miR-2909
- hsa-miR-34a-5p
- hsa-miR-3677-5p
- hsa-miR-374c-3p
- hsa-miR-4650-3p
- hsa-miR-544b
- hsa-miR-6824-5p

microRNA set: Base excision repair
